Gene list: GOBP_REGULATION_OF_PATTERN_RECOGNITION_RECEPTOR_SIGNALING_PATHWAY
Species: Homo sapiens
Database: MSigDB 2026.2.Hs, GO biological process
Description: regulation of pattern recognition receptor signaling pathway
Exact source: GO:0062207

Members (218):
NAGK, TRIM3, GRAMD4, IRAK3, TIRAP, LGR4, IRF7, PLCG2, IFI35, C1QBP, PCBP2, SMURF1, PJA2, TKFC, NPLOC4, NR1D1, ARRB2, MARCHF5, NFKBIL1, SLC15A3, TARBP2, RNF125, TRIM10, NLRX1, MAP3K7,
BTK, TYRO3, MIR200C, PUM1, LATS2, OR6A2, DAB2IP, MIR17, PYDC2, TLR6, APPL1, BANF1, APPL2, MIR149, ZNFX1, OTUD4, ADCY7, PUM2, IRF1, KCNK6, APP, CACTIN, HSPA1B, SLC15A4, S100A8,
GFI1, TLR1, SPSB3, MAPK8, NLRC3, TRIM15, RSAD2, GNAS, TGFB1, KCNK13, MAVS, MSR1, PARP1, MEFV, DHX33, ZDHHC12, SRC, PIK3R1, NLRP2B, PTPN22, RNF170, LYPLAL1, BIRC2, ZC3HAV1, PPT1,
RNF39, TSPAN6, AKT1, ACOD1, SMPDL3A, ABHD17A, RTN4, NEK7, PPP2CA, MIR146A, BIRC3, SEC14L1, ITCH, PDPK1, TREML4, PELI2, USP18, S100A9, FAM120A, GPS2, MIR19A, HSP90B1, GBP5, TREM2, PRKDC,
SARM1, USP50, TICAM2, PYDC5, UFD1, MIR210, TRIM11, NINJ1, TNFAIP3, CASR, ZCCHC3, TRIM32, LBP, ZDHHC18, ERBIN, BRCC3, SYK, SMAD6, LAMP2, DHX35, GPATCH3, RIOK3, CYBA, LRRC14, MIR708,
DHX58, PRMT5, PTPRS, SLC46A2, HERC6, STMP1, MIR200B, TAX1BP1, WDFY1, LATS1, ZNRF1, HMGB1, DDX60, ZDHHC5, GDI1, IKBKB, CD14, XIAP, AURKB, TASL, CD36, SMURF2, USP17L2, SIRAL1, FCRL3,
MYO1F, FBXL2, KAT2A, CD300A, IFI16, MIR20A, SLC19A1, OASL, SQSTM1, CARD8, LYN, USP15, MUL1, ZDHHC3, TLR9, UBQLN1, ZDHHC1, CD300LF, OGT, CPTP, GBP2, MFHAS1, HERC5, PLD3, HSPA1A,
YWHAE, TREX1, LILRA4, PIKFYVE, ZDHHC9, TRIM65, IRGM, TAB1, PRKD1, MIR4691, TRIM69, TLR4, LILRA2, MARK4, NR1H3, GPR108, TRIM31, ABHD8, PPP6C, F2RL1, SMPDL3B, LRCH4, BPIFB1, HSPA8, CASP1,
EGFR, LTF, NOP53, MYD88, ANKRD17, CCDC134, HDAC6, RNF115, RAB7B, DDX3X, AARS2, ZNRF4, EIF2AK2, MIR140, CSNK1A1, P2RX7, SLC15A2, ENPP3
